Organism: Homo sapiens
Source: Alliance of Genome Resources disease annotations
Evidence codes: IAGP association of genotype and phenotype; IEA electronic annotation

Associated genes (1):
- DHTKD1 (dehydrogenase E1 and transketolase domain containing 1): implicated, IAGP | implicated via orthology, IEA based on Dhtkd1 (Mmu)

Disease: 2-aminoadipic 2-oxoadipic aciduria
An amino acid metabolic disorder characterized by defects in L-lysine degradation resulting in variable neurological symptoms but in many cases patients are asymptomatic that has material basis in homozygous or compound heterozygous mutation in the DHTKD1 gene on chromosome 10p14.
Identifier: DOID:0111453
Synonyms: 2-ketoadipic aciduria; AAKAD; alpha-aminoadipic aciduria; alpha-aminoadipic and alpha-ketoadipic aciduria; aminoadipic aciduria; AMOXAD
Parent terms: is a autosomal recessive disease; is a amino acid metabolic disorder
